Endocardial fibroelastosis
Homo sapiens, Enrichr library Rare Diseases AutoRIF Gene Lists

Set type: genes associated with a disease
Resource: https://amp.pharm.mssm.edu/geneshot/

Genes (121):
EMB PRDM16 PRKAG2 LMNA KARS1 BMP10 BCR BOLL NUCLEOLIN FH TNNT2 BAD BSN RYR2 MYBPC3 CD68 GDA NODAL NNT NUBPL REN SSB FSTL1 NPPA GATA4
EGF TTN FKBP1B VIP HP DSP MARS1 AIDA MIB1 MYL2 SOX9 POR CGA MSN KY ACTC1 JARID2 WT1 POLE TNNI3 PKD2 GLS FABP3 FAU WNT1
PDF RYR3 NAV1 TCAP CDH5 TST RHO LDB3 MPI EMD DMD CD4 SCN5A PML CAD MMUT DBH COL3A1 MYL3 CD79A TAFAZZIN PRKN ABO MAL PKD1
MEF2C MYH7 FKTN PSD MLYCD DTNA JUP OBSCN NPR3 MED1 ACE TPM3 GAB2 MYH6 HMGCL HCN4 ACTN2 KCNH2 SCD NEXN MT-ND1 SRI RYR1 C2 MARCO
SOX10 RO60 EBP GRB2 CRP MTM1 PIGA CD7 ARHGEF1 BMP7 NEBL TNNC1 NKX2-5 TTPA YWHAE MALL CIC PTS KCNQ1 GAB1 TPM1
